Organism: Homo sapiens
Source: Harmonizome dataset COSMIC Cell Line Gene Mutation Profiles
Set type: cell line
Association: gene-cell line associations by mutation of gene in cell line
Measurement: gene mutation by data aggregation

Genes (569):
A2ML1, ABCA13, ABCA9, ACACB, ACAD11, ACKR5, ACSS2, ACTN1, ADAR, ADCY5, ADGRF1, ADGRF2P, ADGRL3, ADTRP, AFF2, AGBL5, AGL, AJAP1, AKR1B10, ALDH2, ALPI, AMPD2, ANKRD17, ANKRD18B, ANKRD30A,
ANKRD30B, ANKRD30BL, ANKRD36, ANO6, APBA1, APBA2, APOB, AQP7, AQP9, ARHGAP20, ARHGEF17, ASB5, ASGR1, ASNS, ASPM, ASXL1, ATL2, ATP6V1C1, ATP8A1, AUH, BAZ2B, BCAN, BCAS1, BCL9L, BEND4,
BFAR, BMP8A, BOC, BOLL, BPI, BPNT1, BRINP3, BRSK1, C2CD2L, C2CD3, C6, CABS1, CACNA1E, CACNB1, CACNG2, CADPS2, CALB1, CALCR, CAND2, CAPN8, CARMIL1, CAT, CCBE1, CCDC142, CCDC175,
CCDC63, CCDC89, CCN6, CCSER2, CD101, CD36, CD40LG, CD44, CD53, CDC25B, CDC5L, CDK10, CECR2, CELSR1, CENPO, CEP104, CEP192, CERKL, CERS6, CGRRF1, CHD8, CIT, CLASP1, CLCN6, CLCNKB,
CLIC5, CLTC, CNGB3, CNN2, CNTN6, CNTNAP4, COL22A1, COL24A1, COL3A1, COL5A1, COL7A1, COPB1, CPNE7, CPXM1, CRIPAK, CRNN, CSDE1, CTAGE1, CTNNA2, CTNNA3, CUL9, CYB5R5, CYFIP2, CYP2A7, CYP2B6,
DAPK1, DARS1, DCAF12L1, DCAF13, DCBLD1, DCST2, DDX18, DECR1, DEFB114, DENND2A, DEPDC1, DGAT1, DHRS11, DIDO1, DIMT1, DIO2, DLGAP4, DNAH14, DNMT3B, DPP10, DPPA2, DRC7, DSCAM, DSG1, DYNC2H1,
DZIP3, E2F7, ECT2L, EGFLAM, EIF2B4, EIF5, ELAPOR2, ELP4, ENAM, EPHA10, EPHA5, EPHA6, EPHB4, ERC2, ERCC1, ERG, ERI1, ESS2, ESX1, EVI2A, EXOC6B, EXOG, F2RL2, FAM135B, FAM169A,
FAM193A, FAM3B, FAT2, FBXW10, FCRL1, FGF10, FHAD1, FLNC, FLRT2, FNDC1, FNDC3A, FOXO3, FREM3, FRG1, FRY, FSD1L, FSTL4, FUBP3, FYB1, GAA, GABRA4, GABRB3, GAPVD1, GBA1, GCK,
GCNT3, GDF5, GDF5-AS1, GK2, GLP1R, GOLGA6L2, GPM6B, GPR63, GPSM3, GRIN2C, GRK7, GRM1, GRM7, GSN, H4C2, HEATR1, HIC1, HLA-C, HLA-DRB1, HLTF, HMCN1, HNF4G, HPS6, HSPG2, HTR7,
HUWE1, HYDIN, ICA1, IFIH1, IFT88, IL17RD, IL23R, INPP4B, INPPL1, INTS1, INTS12, IQGAP2, ISG20L2, ITPR2, IZUMO3, KATNAL2, KCNA10, KCNB2, KCNG4, KCNK9, KCNV1, KIAA0319, KIAA1671, KIDINS220, KIF17,
KIF5C, KIR2DL4, KL, KLRB1, KLRC2, KMT2D, KNG1, KRABD5, KRT78, KRTAP10-9, LAMB1, LAMC1, LBP, LDB3, LDHB, LEKR1, LEO1, LINGO4, LMBRD1, LMOD2, LMTK2, LRGUK, LRIT2, LRP1, LRP1B,
LRP2, LRRIQ1, LTBP3, LTK, LUC7L, LY6H, LYG1, LZTS3, MAP1A, MAP3K4, MAPRE1, MARCKS, MBTPS1, MCHR2, MCM3AP, MEAK7, MEIS3, MIGA1, MIPOL1, MITF, MKRN1, MMP8, MMS22L, MRAP2, MRGPRX1,
MROH7, MS4A14, MSH2, MSH4, MSRB2, MUC12, MUC16, MUC4, MYBPC1, MYF6, MYH6, MYLK, MYO3B, NAE1, NALCN, NANOG, NBAS, NBEAL1, NCAM2, NCAPD2, NDST4, NDUFS1, NEK1, NEXMIF, NFYC,
NIN, NKD1, NKIRAS2, NLGN4X, NOL4, NRAS, NRCAM, NRG1, NRP2, NRXN1, NRXN3, NT5C1A, NT5DC3, NTF3, NTNG1, NUAK1, NUFIP2, NUP153, NUP93, NUTM2B, NVL, OBSCN, OC90, OPCML, OPLAH,
OR10C1, OR10J1, OR12D3, OR14C36, OR2G2, OR2T27, OR2T33, OR2T6, OR2V2, OR4C15, OR4C3, OR4N4, OR51I2, OR5AS1, OR5H15, OR6C76, OR6F1, OR8I2, OR8K5, OR8U1, OSBPL6, PAPPA2, PCDHB13, PCDHB2, PCDHB3,
PCDHB8, PCDHGA8, PCDHGB1, PCDHGB4, PCF11, PCLO, PCMTD1, PCNT, PCNX2, PDE4B, PDRG1, PDSS2, PEX5L, PEX6, PFKP, PHF20L1, PHGDH, PITPNM1, PJA2, PKD2, PKHD1, PLA2R1, PLD4, PLEKHA4, PLEKHD1,
PLXND1, PMP2, PPCDC, PPFIA2, PPP1R26, PREX2, PRR4, PRRC2C, PRSS36, PSD4, PSME1, PTPN12, PTPN13, PTPRB, PTPRE, PTPRZ1, PUF60, QARS, RAB26, RAET1E, RAPGEF6, RELN, RERE, RFC5, RING1,
RNF115, RNGTT, ROBO2, RPL7, RRP15, RUNX1T1, RYR2, S1PR1, SACS, SALL4, SAMD3, SCN3A, SCUBE1, SEL1L, SERINC3, SERPINA5, SERPINA9, SERPINI2, SERTAD2, SFTPA2, SGCE, SGK2, SGSM2, SH3BP2, SKA1,
SLC16A7, SLC17A8, SLC24A3, SLC24A4, SLC25A13, SLC25A48, SLC2A13, SLC2A7, SLC45A1, SLC5A11, SLC6A15, SLC6A18, SLC8A3, SLIT2, SLITRK3, SLITRK4, SMARCA4, SMPD2, SORCS3, SOS1, SPANXN1, SPATA19, SPDL1, SPINK5, SPIRE2,
SPTLC3, SRRM3, SRRM4, ST18, ST6GAL2, STAB2, STMN2, STRN, STX8, STYXL2, SYNE1, SYT1, TBC1D22A, TBP, TC2N, TCF25, TCP11, TDRD1, TDRD7, TEX15, TGFB3, TGM2, TGM6, THSD7B, TIGD5,
TIMD4, TKTL2, TLR4, TLR7, TM4SF4, TM9SF4, TMCC1, TMEM184C, TMEM63C, TMEM87A, TMPRSS15, TNN, TOP1MT, TP53, TPH1, TRHDE, TRIM40, TSPAN19, TTLL7, TTN, TUBA1C, TUBGCP4, UBR4, UBXN1, UNC13A,
UNC79, UQCRB, URB2, UROS, USP37, VPS13B, VPS13C, VPS50, VWA5B1, WASHC4, WBP11, WDHD1, WDR3, WDR43, WDR87, WDR93, XIRP2, ZBP1, ZBTB40, ZC3H14, ZCCHC14, ZFC3H1, ZFHX3, ZFHX4, ZHX2,
ZNF14, ZNF142, ZNF281, ZNF341, ZNF382, ZNF431, ZNF451, ZNF462, ZNF518A, ZNF529, ZNF556, ZNF564, ZNF812P, ZNF831, ZNF850, ZNF880, ZNF92, ZP4, ZSWIM5

Gene list: NCI-H1299
